Corpus callosum agenesis-intellectual disability-coloboma-micrognathia syndrome
Homo sapiens, Orphanet rare diseases and associated genes

Corpus callosum agenesis-intellectual disability-coloboma-micrognathia syndrome is a developmental anomalies syndrome characterized by coloboma of the iris and optic nerve, facial dysmorphism (high forehead, microretrognathia, low-set ears), intellectual deficit, agenesis of the corpus callosum (ACC), sensorineural hearing loss, skeletal anomalies and short stature.

Identifier: ORPHA:52055
Parent terms: is a Syndrome with corpus callosum agenesis/dysgenesis as a major feature; is a Anterior segment developmental anomaly with extraocular manifestations; is a Rare disorder with optic disc malformation; is a Multiple congenital anomalies/dysmorphic syndrome-intellectual disability; is a Genetic syndrome with corpus callosum agenesis/dysgenesis as a major feature; is a Genetic multiple congenital anomalies/dysmorphic syndrome-intellectual disability

Associated genes (1):
- IGBP1 (immunoglobulin binding protein 1): disease-causing germline mutation(s), PMID:14556245
